# HUS1

Organism: Homo sapiens
Source: miEAA, NPInter mature

microRNAs (8):
- hsa-miR-363-3p
- hsa-miR-4328
- hsa-miR-30b-3p
- hsa-miR-3149
- hsa-miR-33a-3p
- hsa-miR-590-3p
- hsa-miR-432-3p
- hsa-miR-891b
